# TG(18:1(11Z)/22:6(4Z,7Z,10Z,13Z,16Z,19Z)/22:1(13Z))

Organism: Homo sapiens
Source: Harmonizome dataset HMDB Metabolites of Enzymes
Set type: metabolite
Association: protein-metabolite associations by manual literature curation
Measurement: association by literature curation

Genes (34):
PNLIPRP1, CETP, DGAT1, CPT1A, MOGAT2, LIPG, APOB, PNLIP, CES1, APOA4, MOGAT3, MTTP, MOGAT1, APOE, CD36, APOA1, P4HB, APOA5, PNPLA3, CEL, SLC27A1, LIPE, CPT2, PNLIPRP2, PLB1,
LPL, LIPF, LIPC, LIPA, MGLL, PNPLA4, APOC3, DGAT2, CPT1B

Link: http://www.hmdb.ca/metabolites/HMDB49664
